normal histone H2A phosphorylation at centromere outer repeat during vegetative growth
Schizosaccharomyces pombe, PomBase single-locus phenotype annotations

A cellular process phenotype observed in the vegetative growth phase of the life cycle in which histone H2A phosphorylation is normal at centromeric outer repeat regions. All histone H2A phosphorylation may be assayed, or phosphorylation of specific sites on histone H2A may be measured.

Identifier: FYPO:0002610
Synonyms: abnormal histone H2A phosphorylation at centromere otr during vegetative growth; abnormal histone H2A phosphorylation at centromere outer repeat during vegetative growth
Parent terms: is a normal histone H2A phosphorylation during vegetative growth

Genes whose perturbation gives this phenotype (1):
- swi6 (heterochromatin (HP1) family chromodomain protein Swi6): swi6delta (deletion, Chromatin immunoprecipitation experiment) PMID:20661445
